# MP:0004808 abnormal hematopoietic stem cell morphology

Organism: Mus musculus
Source: Enrichr library MGI Mammalian Phenotype 2017
Set type: genes associated with a phenotype

Genes (24):
Adar, Arid3a, Csf1, Ctc1, Cxcl12, Egr1, Elf4, Foxo3, Ifng, Jam2, Kat6a, Kdm5a, Kmt2a, Kmt2e, Mecom, Atr, Mmp9, Myb, Ncor2, Rad50, Scmh1, Sh2b3, Tcea1, Tcf3
